BEGAIN
Homo sapiens, Harmonizome dataset Pathway Commons Protein-Protein Interactions

brain-enriched guanylate kinase-associated.  (NCBI Entrez Gene Database, 57596)

Link: http://www.ncbi.nlm.nih.gov/gene/57596
Set type: interacting protein
Association: protein-protein associations from low-throughput or high-throughput protein-protein interaction data
Measurement: association by data aggregation

Genes (95):
CYC1 ENKD1 TRIM27 GFI1B HID1 PHKA2 RIBC2 GNAL GNB1 GNAI3 HAUS8 HMMR TACC2 GNB2 LRRFIP2 BICD2 BUB1B DTNB KIFC3 DLGAP1 HAUS7 KIFC1 TPM1 HERC2 GNAS
NDC80 ZFP64 PLK1 KIAA0408 BSG ZWINT GNAT3 GNB4 DLG1 BAHD1 GNAI2 GNAO1 CEP170P1 NSL1 TRIM28 PIBF1 UBC EPS15L1 PMF1 HGS CEP170 SNAP29 MIS12 RCN1 DLG4
USP2 NEURL4 SGF29 HAUS3 ALDH18A1 ZNF106 PCYT1A CALCOCO1 IQGAP3 SPC24 CEP170B APP ZNF417 SNAPIN GNAT1 NEDD1 KNL1 GCN1 ODF2L GNAT2 SERPINB6 HAUS2 CATSPER1 HAUS4 HAUS1
HAUS6 SPC25 RBL1 ZNF250 TUBG1 NUF2 DEF6 SSBP1 DSN1 HAUS5 FAM107A PCM1 WDR62 QSOX1 HNRNPU RALY NPR1 GNAI1 BUB1 ABLIM1
